# WP285 B Cell Receptor Signaling Pathway

Organism: Rattus norvegicus
Source: miEAA, miRWalk Pathways mature

microRNAs (15):
- rno-miR-133a-3p
- rno-miR-290
- rno-miR-212-3p
- rno-miR-127-3p
- rno-miR-15b-5p
- rno-miR-16-5p
- rno-miR-335
- rno-miR-221-3p
- rno-miR-98-5p
- rno-miR-450a-5p
- rno-miR-499-5p
- rno-miR-1-3p
- rno-miR-222-3p
- rno-miR-24-3p
- rno-miR-132-3p
